Pathway: Arbekacin Action Pathway
Species: Homo sapiens
Database: PathWhiz, Enrichment Map gene sets
Identifier: PW000690

Genes (1):
rplS
